Organism: Mus musculus
Source: miEAA, NPInter mature

microRNAs (3):
mmu-miR-146a-5p, mmu-miR-146b-5p, mmu-miR-490-3p

microRNA set: NONMMUG002235
